CD83
Homo sapiens, Enrichr library BioPlex 2017

Set type: proteins that physically interact with the named protein or belong to its complex
Resource: http://bioplex.hms.harvard.edu/

Genes (41):
CERS5, CERK, TMEM192, USP32, FGFR2, SLC30A5, FASTKD4, HEATR3, STAG2, SLC30A1, GRK6, PIGA, PDS5A, STEAP3, TSC2, USP8, CD320, RADIL, MTOR, SLC7A2, ATP2B2, NDFIP1, THADA, DAB2IP, XPO6,
BTAF1, BMPR1A, FIRRM, PTPRD, NDST1, PI4KA, MYADM, TNPO2, ATP7A, STAG1, CIP2A, ZDHHC13, UGCG, RHOBTB3, VANGL1, BMPR2
